neutral L-amino acid transmembrane transporter activity
Saccharomyces cerevisiae S288C, Gene Ontology annotations

Enables the transfer of neutral L-amino acids from one side of a membrane to the other. Neutral amino acids have side chains with no charge at pH 7.3.

Identifier: GO:0015175
Synonyms: neutral amino acid transmembrane transporter activity
Parent terms: is a amino acid transmembrane transporter activity
Child terms with annotated genes: beta-alanine transmembrane transporter activity (1); neutral L-amino acid secondary active transmembrane transporter activity (1); L-glutamine transmembrane transporter activity (3); glycine transmembrane transporter activity (3); L-isoleucine transmembrane transporter activity (3); L-proline transmembrane transporter activity (4); L-threonine transmembrane transporter activity (3); L-cysteine transmembrane transporter activity (1)
Aspect: molecular function
Evidence codes: IDA direct assay; IMP mutant phenotype

Genes annotated directly (2):
- PUT4 (proline permease PUT4): enables, IDA PMID:10654085
- AVT1 (Avt1p): enables, IMP PMID:25747199

Further genes annotated to more specific terms (13):
- AGP1 (amino acid transporter AGP1)
- AQR1 (Aqr1p)
- AVT3 (Avt3p)
- AVT4 (Avt4p)
- GAP1 (amino acid permease GAP1)
- GNP1 (glutamine permease GNP1)
- HEM25 (Hem25p)
- MUP1 (Mup1p)
- QDR2 (cation transporter)
- QDR3 (Qdr3p)
- YCT1 (Yct1p)
- YMC1 (organic acid transporter)
- YMC2 (organic acid transporter)
